# RNA polymerase III type 1 promoter sequence-specific DNA binding

Organism: Canis lupus familiaris
Source: Gene Ontology annotations
Aspect: molecular function
Evidence codes: IBA biological aspect of ancestor; IEA electronic annotation

Binding to a sequence of DNA that is a part of a type 1 promoter that controls transcription by RNA polymerase III. Type 1 promoters are found in 5S rRNA genes, downstream of the transcription start site within the sequence of the mature RNA, and require TFIIIA for recognition.

Genes annotated directly (4):
- GTF3C2 (general transcription factor IIIC subunit 2): contributes to, IBA
- GTF3C5 (general transcription factor IIIC subunit 5): enables, IEA
- MAF1 (MAF1 homolog, negative regulator of RNA polymerase III): enables, IEA
- MTOR (mechanistic target of rapamycin kinase): enables, IEA

Identifier: GO:0001002
Parent terms: is a RNA polymerase III cis-regulatory region sequence-specific DNA binding; is a 5S rDNA binding
